Organism: Homo sapiens
Source: Harmonizome dataset DisGeNET Gene-Disease Associations
Set type: disease
Association: gene-disease associations curated from genetic association studies
Measurement: genetic association by data aggregation from genome-wide association and other genetic association studies

Genes (281):
HP, CASP3, CPOX, ISG20, DDIT4, ELANE, LINC02210-CRHR1, HMGB1, NR5A1, HLA-DQA1, ITGB2, TLR8, LAMP1, FLG, GNLY, TNFSF13B, KRT19, IFNB1, DSC1, STAT3, IL10, SEMA4D, ADM, CRH, PPARG,
CCND1, CCL17, ACTB, COTL1, CDKN1A, NTRK1, PDPN, VIM, VASH1, BCL2, CCR2, DCD, CAMP, APOBEC3B, NOS3, FLT4, SUMO1, MGMT, BGN, TNF, IL25, CDH1, VCAM1, RHO, SOX4,
RAD51, PDE4B, CD1A, PPARA, TLR4, ULK1, MYDGF, HOPX, F11R, MMP9, TBC1D9, MMP1, NOTCH1, MUC5B, APOB, HTN1, MAPK3, VDR, CLDN1, IL1B, MT-CO2, TRIM21, IFNG, BCL9L, GMPS,
SLPI, LBR, IL21, MYC, HNMT, AANAT, ITGA4, IGF1, TAS2R13, ITGAX, IL33, PECAM1, TRAF6, FOXP3, CLDN7, MTOR, PRL, STIM1, CIITA, JAK2, TSLP, TSPAN33, CYP24A1, PDCD1LG2, MUC1,
CDA, TRIB3, IL12A, DUOX1, SLC6A4, LGALS3, PCNA, NGFR, HIF1A, TOP2A, BSG, UVRAG, TWIST1, EIF4EBP1, HAVCR2, COX8A, TNNC1, CKAP4, ABCC11, BAX, CD68, MMP3, HLA-DRA, APOL2, MBL2,
DNMT1, CCL27, TRPV1, KDR, WLS, CD86, DEFB1, CCL2, HLA-DRB1, IL2RA, CD40, SELE, AWAT2, CSRP3, TGM2, IGFBP4, EBI3, CST2, ACVRL1, TGM1, PER2, ITGA11, CCL5, SDC1, SLC12A9,
LCN2, IL17A, LTA, HLA-A, COX5A, TCHHL1, DEFB4B, IL22, KRT20, NCAM1, IL1A, DNMT3B, EGFR, IDO1, HDAC7, PPIG, CD44, ERBB2, ABCB6, CAV1, WNT5A, CRHR1, CXCL10, JAK1, PDC,
CCR5, CLDN4, TIMP1, IL18, TGFB1, MAP1LC3B, TP63, COL17A1, RBM45, ABCC8, TP53, CD34, AIM2, HRH4, CASP1, ABCG2, SERPINB4, POSTN, SPP1, MPO, C5AR1, SNCA, S100A8, GEM, MARCKSL1,
GZMB, MOK, MS4A1, ERVW-1, PDCD1, VAMP4, CYP27B1, CDKN2A, KRT15, TNFRSF1B, CLEC4C, ZEB1, GATA3, YME1L1, ABCB1, PLD2, ICAM1, CTRL, DSG3, BBC3, HLA-C, ITGAM, RPE65, MDM2, HES1,
CD274, CEACAM1, ITGAL, MMP2, IL9, CHI3L1, IFNA1, MCAM, TLR2, PTGS2, ATG9B, IVL, TG, IFNA13, NRP2, TSHR, CTNNB1, VEGFA, S100A9, MTHFR, AKT1, SRGAP2, TGM3, TNC, NT5C2,
AGER, TP53BP1, DEFB4A, CRP, IL6, CARD18, LUM, IL31, CD14, DSG1, CXCL8, CALML3, SYNE1, CXCR3, TRPA1, GPT, STAT1, BUB3, ALB, HMGB4, ABCC1, CXCL9, TLR3, NLRP3, PLK2,
IRF7, NGF, KIR3DL1, IL23A, CYP2D6, IL4

Gene set: Lichen Planus
A lichen disease that is located_in skin, located_in tongue or located_in oral mucosa, which presents itself in the form of papules, lesions or rashes. The cause is not known. (Human Disease Ontology, DOID_9201)
Link: https://www.disgenet.org/browser/0/1/0/C0023645
